microRNA set: benzoate-CoA ligase activity (GO:0018858)
Species: Mus musculus
Database: miEAA, GO Annotations indirect mature

microRNAs (19):
mmu-miR-126a-5p, mmu-miR-1843a-5p, mmu-miR-185-5p, mmu-miR-1912-3p, mmu-miR-1964-5p, mmu-miR-3100-3p, mmu-miR-329-3p, mmu-miR-3473a, mmu-miR-362-3p, mmu-miR-466d-5p, mmu-miR-466i-5p, mmu-miR-466k, mmu-miR-466l-5p, mmu-miR-5123, mmu-miR-542-3p, mmu-miR-695, mmu-miR-7a-5p, mmu-miR-7b-5p, mmu-miR-882
